microRNA set: OCIAD1
Species: Homo sapiens
Database: miEAA, miRTarBase mature

microRNAs (54):
hsa-let-7a-3p, hsa-let-7b-3p, hsa-let-7f-1-3p, hsa-miR-106a-5p, hsa-miR-106b-5p, hsa-miR-1234-3p, hsa-miR-150-5p, hsa-miR-17-5p, hsa-miR-186-3p, hsa-miR-20a-5p, hsa-miR-20b-5p, hsa-miR-2681-3p, hsa-miR-300, hsa-miR-302a-3p, hsa-miR-302b-3p, hsa-miR-302c-3p, hsa-miR-302d-3p, hsa-miR-302e, hsa-miR-3157-3p, hsa-miR-372-3p, hsa-miR-373-3p, hsa-miR-381-3p, hsa-miR-4438, hsa-miR-4665-3p, hsa-miR-4666a-3p,
hsa-miR-4719, hsa-miR-4731-5p, hsa-miR-5089-5p, hsa-miR-512-3p, hsa-miR-513b-5p, hsa-miR-519d-3p, hsa-miR-520a-3p, hsa-miR-520b-3p, hsa-miR-520c-3p, hsa-miR-520d-3p, hsa-miR-520e-3p, hsa-miR-520g-3p, hsa-miR-520h, hsa-miR-526b-3p, hsa-miR-548g-3p, hsa-miR-5589-5p, hsa-miR-619-5p, hsa-miR-6504-3p, hsa-miR-6506-5p, hsa-miR-6778-3p, hsa-miR-6841-3p, hsa-miR-6886-3p, hsa-miR-6890-3p, hsa-miR-7107-5p, hsa-miR-7151-3p,
hsa-miR-874-3p, hsa-miR-93-5p, hsa-miR-938, hsa-miR-98-3p
